microRNA set: Conserved in at least 5 species
Species: Gallus gallus
Database: miEAA, miRBase Conserved miRNAs 5 organisms mature

microRNAs (176):
gga-miR-302c-3p gga-miR-194 gga-miR-216b gga-miR-193a-5p gga-let-7j-3p gga-miR-460a-5p gga-miR-221-3p gga-miR-456-3p gga-let-7a-2-3p gga-miR-146a-5p gga-miR-99a-5p gga-miR-19b-3p gga-miR-30b-5p gga-miR-22-5p gga-miR-155 gga-let-7f-5p gga-miR-301b-3p gga-miR-31-5p gga-miR-302b-3p gga-miR-196-5p gga-miR-125b-3p gga-miR-181a-3p gga-miR-24-5p gga-miR-200a-5p gga-miR-137-5p
gga-miR-21-5p gga-miR-133a-5p gga-miR-190a-5p gga-miR-30d gga-miR-130a-3p gga-miR-1388a-5p gga-miR-365-2-5p gga-miR-30a-5p gga-miR-143-3p gga-miR-17-5p gga-miR-7 gga-miR-187-3p gga-miR-10b-5p gga-miR-454-3p gga-miR-383-3p gga-miR-153-5p gga-miR-212-3p gga-miR-92-5p gga-miR-451 gga-miR-190a-3p gga-miR-34a-5p gga-miR-130a-5p gga-miR-338-3p gga-miR-211 gga-miR-27b-5p
gga-miR-32-5p gga-miR-182-5p gga-miR-1a-1-5p gga-miR-30a-3p gga-let-7g-3p gga-miR-375 gga-miR-219a gga-miR-24-3p gga-miR-103-2-5p gga-miR-190b-5p gga-miR-27b-3p gga-miR-101-3p gga-miR-184-3p gga-miR-20a-5p gga-miR-128-3p gga-miR-1a-3p gga-miR-107-5p gga-miR-455-5p gga-let-7c-5p gga-miR-203a gga-let-7k-3p gga-miR-16-1-3p gga-miR-96-3p gga-miR-210a-3p gga-miR-222a
gga-miR-107-3p gga-miR-206 gga-miR-23b-3p gga-miR-200b-3p gga-miR-301b-5p gga-miR-143-5p gga-miR-489-3p gga-miR-142-3p gga-miR-129-1-3p gga-let-7k-5p gga-miR-33-5p gga-miR-29a-3p gga-miR-144-5p gga-miR-489-5p gga-let-7g-5p gga-miR-383-5p gga-miR-132a-5p gga-miR-148a-3p gga-miR-103-1-5p gga-miR-18a-5p gga-let-7j-5p gga-miR-551-3p gga-miR-183 gga-miR-153-3p gga-miR-100-5p
gga-miR-490-5p gga-miR-181b-5p gga-miR-145-3p gga-miR-16-5p gga-miR-135a-5p gga-miR-15a gga-miR-199-5p gga-miR-20b-5p gga-miR-429-3p gga-miR-338-5p gga-miR-215-5p gga-miR-135a-2-3p gga-miR-17-3p gga-miR-458a-3p gga-miR-1a-2-5p gga-miR-29b-3p gga-miR-9-4-3p gga-miR-223 gga-let-7a-5p gga-miR-18a-3p gga-miR-30c-5p gga-miR-125b-5p gga-miR-19a-3p gga-miR-181a-5p gga-miR-26a-2-5p
gga-miR-130c-5p gga-miR-499-3p gga-miR-214b-3p gga-miR-365-3p gga-miR-18b-5p gga-miR-1b-3p gga-miR-2188-5p gga-let-7a-3p gga-let-7b gga-miR-217-5p gga-miR-9-5p gga-miR-191-5p gga-miR-15c-5p gga-miR-10a-5p gga-miR-363-3p gga-miR-34c-5p gga-miR-200a-3p gga-miR-19a-5p gga-miR-133b gga-miR-122-3p gga-let-7c-3p gga-miR-212-5p gga-miR-22-3p gga-miR-193a-3p gga-miR-205a
gga-miR-16c-5p gga-miR-129-5p gga-miR-92-3p gga-miR-218-5p gga-miR-204 gga-miR-130c-3p gga-miR-145-5p gga-miR-26a-5p gga-miR-214 gga-miR-124a-3p gga-miR-216a gga-miR-101-2-5p gga-miR-126-5p gga-miR-132a-3p gga-miR-210a-5p gga-miR-10b-3p gga-miR-33-2-5p gga-miR-19b-5p gga-miR-1388a-3p gga-miR-490-3p gga-miR-133a-3p gga-let-7f-3p gga-miR-146c-5p gga-let-7i gga-miR-184-5p
gga-miR-103-3p
